Compound: DPCPX
Species: Homo sapiens
Database: DGIdb

Targets (5):
- ADORA1 (adenosine A1 receptor): inhibitor; GuideToPharmacology
- ADORA2A (adenosine A2a receptor): inhibitor; GuideToPharmacology
- ADORA2B (adenosine A2b receptor): inhibitor; GuideToPharmacology
- ADORA3 (adenosine A3 receptor): inhibitor; GuideToPharmacology
- CYP1A2 (cytochrome P450 family 1 subfamily A member 2): DTC
